complementdependent
Homo sapiens, Harmonizome dataset GeneRIF Biological Term Annotations

Set type: biological term
Association: gene-biological term associations from literature-supported statements describing functions of genes
Measurement: association by literature curation

Genes (17):
- MAPK1 (mitogen-activated protein kinase 1)
- MAPK3 (mitogen-activated protein kinase 3)
- LAMTOR5 (late endosomal/lysosomal adaptor, MAPK and MTOR activator 5)
- C9 (complement C9)
- AQP4 (aquaporin 4)
- ELANE (elastase, neutrophil expressed)
- CD55 (CD55 molecule (Cromer blood group))
- HSPA9 (heat shock protein family A (Hsp70) member 9)
- NFKB1 (nuclear factor kappa B subunit 1)
- CTSG (cathepsin G)
- HLA-B (major histocompatibility complex, class I, B)
- PTX3 (pentraxin 3)
- CD46 (CD46 molecule)
- MS4A1 (membrane spanning 4-domains A1)
- MICA (MHC class I polypeptide-related sequence A)
- CD59 (CD59 molecule (CD59 blood group))
- CR1 (complement C3b/C4b receptor 1 (Knops blood group))
